Compounds and their targets, Probes & Drugs
Organism: Homo sapiens

PD194753: LDTB (inhibitor; covalent)
PD194993: LDTB (inhibitor; covalent)
PD195430: LDTB (inhibitor; covalent)
GALACTOSE: LECA (biochemical pActivity 4.06)
Methyl beta-galactoside: LECA (biochemical pActivity 4.16); RORC (biochemical pActivity 6.15); AMPC (biochemical pActivity 5.5)
Isopropyl beta-D-thiogalactopyranoside: LECA (biochemical pActivity 4.49)
Methyl alpha-galactoside: LECA (biochemical pActivity 4.5)
RAFFINOSE: LECA (biochemical pActivity 4.5)
p-Nitrophenyl ?-D-Galactopyranoside: LECA (biochemical pActivity 4.53)
beta-L-fucose: LECB (biochemical pActivity 5.72); ACHE (inhibitor)
alpha-L-methyl-fucose: LECB (biochemical pActivity 6.15); LECA (biochemical pActivity 6.37)
WAY-310921: LEF (biochemical pActivity 4.22)
ETHENZAMIDE: LEF (biochemical pActivity 4.5)
ENU: LEF (biochemical pActivity 4.5)
ETHYLENE THIOUREA: LEF (biochemical pActivity 4.5)
(S)-HexylHIBO: LEF (biochemical pActivity 4.5); CYP1A2 (biochemical pActivity 4.55); RECQL (biochemical pActivity 5.35)
MOROXYDINE: LEF (biochemical pActivity 4.5); LMNA (biochemical pActivity 7.25)
PD033171: LEF (biochemical pActivity 4.5); MTCA2 (biochemical pActivity 5.09); MTCA1 (biochemical pActivity 5.23)
WAY-328178: LEF (biochemical pActivity 4.6)
WAY-273658: LEF (biochemical pActivity 4.6); ALDH1A1 (biochemical pActivity 4.4)
Decanoyl-L-carnitine (chloride): LEF (biochemical pActivity 4.6); CYP1A2 (biochemical pActivity 4.2)
MONURON: LEF (biochemical pActivity 4.6); PSBA (biochemical pActivity 6.4); TSHR (biochemical pActivity 4.9)
PD228532: LEF (biochemical pActivity 4.6); SMN1 (biochemical pActivity 6.15); AMPC (biochemical pActivity 5.3)
L-NAME: LEF (biochemical pActivity 4.8)
N-hydroxy-4-(2-oleamidoethyl)benzamide: LEF (biochemical pActivity 4.86)
Rhombifoline: LEF (biochemical pActivity 4.9)
Acetylcytisine: LEF (biochemical pActivity 4.9)
Methyl 2-thiazolyl ketone: LEF (biochemical pActivity 4.9); ALDH1A1 (biochemical pActivity 4.45)
PD218884: LEF (biochemical pActivity 4.9); AMPC (biochemical pActivity 5.54); KDM4E (biochemical pActivity 4.4)
RICININE: LEF (biochemical pActivity 4.9); MAPT (biochemical pActivity 4.6); LMNA (biochemical pActivity 5.75)
WAY-299704: LEF (biochemical pActivity 4.9); POLB (biochemical pActivity 4.05)
WAY-299950: LEF (biochemical pActivity 5.0)
WAY-331598: LEF (biochemical pActivity 5.0); AMPC (biochemical pActivity 6.2)
WAY-624439: LEF (biochemical pActivity 5.0); LMNA (biochemical pActivity 4.65)
WEHI-60846: LEF (biochemical pActivity 5.21); TDP1 (biochemical pActivity 6.96); CTSB (biochemical pActivity 5.14)
N-hydroxy-4-(oleamidomethyl)benzamide: LEF (biochemical pActivity 5.21; cellular pActivity 4.38)
Leukadherin 1: LEF (biochemical pActivity 5.22)
WAY-646495: LEF (biochemical pActivity 5.3)
WAY-644830: LEF (biochemical pActivity 5.3)
WAY-118442: LEF (biochemical pActivity 5.3)
